Transcription factor: MZF1 (myeloid zinc finger 1)
Species: Homo sapiens
Database: ChEA3 tissue library, endocrine glands
Content: genes co-expressed with the factor in samples of this tissue

Co-expressed genes (300):
PCED1A, RASIP1, SPRN, CFC1, THA1P, NLRP2B, ADRA1D, CFC1B, IGLV3-15, C2orf78, RP11-361M4.1, RP11-455B2.9, MTHFD1P1, DHRS4L1, RASA4CP, RPL36P18, RP11-546B8.1, TBC1D25, HOXC4, AC005722.4, SPDYE12, PHF7, PCDHGA3, FUNDC2P2, HNRNPA1P26,
OR5BK1P, ZDHHC19, GABRG2, LRRIQ3, RPL7AP26, SNTG2, RFNG, RPL3P5, RP11-193H5.7, MTND4P26, PABPC1L2A, FABP7, TUBA4B, BCL2L12, MTCO1P15, SLC27A3, TRIM21, ZNF671, HSD17B8, SAYSD1, HMGB1P10, XKRX, CLCN3P1, FRG1JP, AP000344.4,
AC007318.5, RASA4DP, ADORA2A, RP11-1023L17.2, SERBP1P5, TRPM1, TBX18, CELA2B, PCIF1, PDZD4, PNOC, RPSAP11, RPL7P8, SPDYE15, PRXL2B, STOML2, MTG1, SPDYE11, INTS11, TIMM10, OSR1, RP11-174O3.1, HSPD1P2, B3GNT6, VRTN,
TSPYL3, PNMA8B, CCNB3, CHID1, MTCO1P18, HEXD, PLA2G4B, CSPG4P13, HDAC11, TTC12, NLRP11, H3C9P, SIAH3, NSUN5P1, C1QTNF4, PABPC1P11, SDSL, RPS10P2, GOLGA7B, AGAP14P, PZP2P, FBXO31, FLYWCH2, E2F6, MINDY3,
BCL3, NPR2, CHTF8P1, LRWD1, NOS2P3, HSBP1L1, HINT2, WIPI2, TMPRSS11BNL, BTF3P2, NFYB, PCDHGB8P, TXK, LCAT, PSMB9, UQCC4, WNT4, DUS3L, TTLL6, SIRT5, MYL12AP1, MTND1P15, CENPP, SLC13A3, RPL7P50,
USP2, AC073264.10, GUSBP5, FXYD6, MRPL2, RP11-500M8.7, KLHL14, RP11-69M1.4, NEIL1, VGLL4, STAMBP, WDR27, WDR13, TK1, RPH3AL, HOXD8, MTCO1P42, ABCC2, RPL3P1, RANP6, MPC1, TUSC2, CCDC60, VIPAS39, PTOV1,
ZNF641, PHF21B, POLR2H, ZACN, PAF1, ORC3, STKLD1, CEP15, MRPS18B, DNPH1, WDR70, TRAPPC12, IQSEC2, SHLD1, SMG1P7, SPACA7, GIMAP7, POC5, TBC1D20, DCAF11, RP11-69L16.5, RP11-864N7.2, ASL, KIFC3, CTC-232H10.1,
DTX2, MTND4P16, B3GAT3, AC000089.3, BARX2, PJA1, ZNF764, C1orf122, NISCH, AC009133.22, BPI, TCHP, FIBP, FAM3A, DLGAP3, OAF, NT5M, C6orf163, RP11-347C12.1, ELP5, RBM23, CFAP107, MED31, PYY2, PPIAP29,
SDR42E2, PIGY, PSMC3IP, FRG1HP, SCAMP2, RPL7AP34, RP4-583P15.15, MRPL11, LSM10, DGCR6L, CHRM5, BOLL, RP11-974F13.5, CLK2, HAUS4, MAN2C1, SLC25A41, SHISA6, MRPL23, ARGFXP2, EIF3FP3, CIDECP1, TREX2, UROS, PRDX3P2,
SHC4, DPH1, RNF212, ZFP1, RPS16P9, TSGA13, NTN5, PARP10, ARRB2, POLR3C, SLC49A3, COL9A1, ZNF717, PGBD2, CIB1, PTMAP5, RP11-3K16.1, UBL4A, TOM1L2, GDF5-AS1, CD52, ECH1, PSMB10, SELENOM, TOR1A,
PRPF38B, PTGER1, NFYC, PDCD6, MUC2, JMJD7-PLA2G4B, USE1, BRD8, AGA, RHOD, HNRNPA1P6, RGS3, LRRN2, EEF1A1P3, SPDYE3, UFSP2, PHYKPL, FAM86EP, EBAG9, PCLO, SLC25A4, CTD-2616J11.11, HYAL1, RP1-40G4P.1, NHERF2,
MRPL55, HMGB1P1, LENG1, VPS33A, DENND6B, EVA1B, KIAA1958, ATXN2L, RPAP1, GNLY, SRRM3, SMYD2, SEC63P1, NSUN5P2, CYP2W1, TMEM52B, RP11-298I3.5, MED10, ZDHHC3, RPL7P32, MRM3, C19orf53, STPG4, DLEC1, AOC1
